contractile ring contraction
Rattus norvegicus, Gene Ontology annotations

The process of an actomyosin ring getting smaller in diameter.

Identifier: GO:0036213
Synonyms: contractile ring constriction
Parent terms: is a cytokinetic process; part of cytoskeleton-dependent cytokinesis
Aspect: biological process
Evidence codes: ISO sequence orthology; ISS sequence or structural similarity

Genes annotated directly (1):
- Luzp1 (leucine zipper protein 1): involved in, ISS; ISO
